HLA-B (Homo sapiens): relations recorded in curated interaction databases

HLA-B interacts with AASDHPPT (IntAct) [PMID 17353931]; ABCA2 (BioGRID) [PMID 33961781]; ABCB6 (BioGRID) [PMID 33961781]; ABCB7 (BioGRID) [PMID 33961781]; ABCC1 (BioGRID) [PMID 33961781]; ACAT1 (IntAct) [PMID 17353931]; ACAT2 (IntAct) [PMID 17353931]; ACSL1 (BioGRID) [PMID 33961781]; ACTR1A (IntAct) [PMID 17353931]; ACTR2 (IntAct) [PMID 17353931]; ADAM21 (IntAct/BioGRID) [PMID 28514442, 33961781]; ADAM33 (BioGRID) [PMID 33961781]; ADRB2 (BioGRID) [PMID 23798571]; ADSS2 (IntAct) [PMID 17353931]; AFP (IntAct) [PMID 17353931]; AHCTF1 (BioGRID) [PMID 33961781]; AHCY (IntAct/BioGRID) [PMID 17353931]; AHSA1 (IntAct) [PMID 17353931]; AIFM1 (IntAct) [PMID 17353931]; AIMP1 (IntAct) [PMID 17353931]; AKR1B1 (IntAct) [PMID 17353931]; AKR7A2 (IntAct) [PMID 17353931]; ALDH9A1 (IntAct) [PMID 17353931]; ANTXR1 (BioGRID) [PMID 33961781]; ANTXR2 (IntAct) [PMID 20711500].
HLA-B interacts with ANXA2 (IntAct) [PMID 17353931]; AP3M1 (BioGRID) [PMID 33961781]; APEH (IntAct) [PMID 17353931]; APEX1 (IntAct) [PMID 17353931]; ARF6 (IntAct) [PMID 17353931]; ARFGEF1 (IntAct/BioGRID) [PMID 26186194, 28514442, 33961781]; ARFGEF2 (IntAct/BioGRID) [PMID 26186194, 28514442, 33961781]; ARHGEF4 (IntAct/BioGRID) [PMID 20936779]; ARL1 (IntAct) [PMID 17353931]; ARPC2 (IntAct) [PMID 17353931]; ASIC4 (IntAct/BioGRID) [PMID 28514442, 33961781]; ATF7IP (IntAct/HPRD) [PMID 15231748]; ATP12A (IntAct/BioGRID) [PMID 26186194, 28514442, 33961781]; ATP1A3 (BioGRID) [PMID 26186194]; ATP5MG (IntAct) [PMID 17353931]; ATP6V1A (IntAct) [PMID 17353931]; ATP6V1H (BioGRID) [PMID 33961781]; ATR (BioGRID) [PMID 33961781]; AURKB (BioGRID) [PMID 33961781]; B2M (BIND/IntAct/DIP/BioGRID/HPRD) [PMID 1525820, 8624811, 8624812, 10975842, 11738047, 11823531 and 13 more]; B3GNT2 (BioGRID) [PMID 33961781]; BANF1 (IntAct) [PMID 17353931]; BCAP31 (IntAct) [PMID 17353931]; BTAF1 (BioGRID) [PMID 33961781]; BTF3 (IntAct) [PMID 17353931].
HLA-B interacts with C11orf58 (IntAct) [PMID 17353931]; CA9 (BioGRID) [PMID 28692057]; CACYBP (IntAct) [PMID 17353931]; CALM2 (IntAct) [PMID 17353931]; CALR (BioGRID/HPRD) [PMID 10508608, 11823531]; CANX (BioGRID) [PMID 35271311]; CAPRIN1 (IntAct) [PMID 17353931]; CAPZA1 (IntAct) [PMID 17353931]; CBR1 (IntAct) [PMID 17353931]; CD151 (BioGRID) [PMID 33961781]; CD1A (BioGRID) [PMID 33961781]; CD1B (BioGRID) [PMID 33961781]; CD81 (IntAct) [PMID 17353931]; CD8A (IntAct/BioGRID/HPRD) [PMID 9331948, 10809759, 12853576]; CDC42 (BioGRID) [PMID 31871319]; CDC45 (BioGRID) [PMID 33961781]; CDKN2A (IntAct) [PMID 17353931]; CDS2 (BioGRID) [PMID 33961781]; CFTR (IntAct) [PMID 36012204]; CGAS (BioGRID) [PMID 30471916]; CHMP4C (BioGRID) [PMID 31586073]; CHRNA4 (BioGRID) [PMID 33961781]; CKMT1A (IntAct) [PMID 17353931]; CKMT1B (IntAct) [PMID 17353931]; CLEC4D (BioGRID) [PMID 34709727].
HLA-B interacts with CLEC4E (BioGRID) [PMID 33961781]; CLIC1 (IntAct) [PMID 17353931]; CLN3 (BioGRID) [PMID 33961781]; CLN6 (BioGRID) [PMID 33961781]; CLPP (IntAct) [PMID 17353931]; CLTCL1 (IntAct/BioGRID) [PMID 26186194, 28514442, 33961781]; CNPY3 (BioGRID) [PMID 36966971]; COPG1 (IntAct) [PMID 17353931]; COPS3 (IntAct) [PMID 17353931]; CPSF6 (IntAct) [PMID 17353931]; CRK (IntAct) [PMID 17353931]; CS (IntAct) [PMID 17353931]; CSDE1 (IntAct) [PMID 17353931]; CSF1 (HPRD) [PMID 15494511]; CSTB (IntAct) [PMID 17353931]; CTDP1 (IntAct/BioGRID) [PMID 31240132]; CTPS1 (IntAct) [PMID 17353931]; CXCR4 (BioGRID) [PMID 18083706]; CYB5B (IntAct) [PMID 17353931]; CYB5D2 (BioGRID) [PMID 33961781]; CYB5R3 (BioGRID) [PMID 31536960]; CYCS (IntAct) [PMID 17353931]; CYFIP2 (BioGRID) [PMID 33961781]; DAD1 (IntAct) [PMID 17353931]; DCTPP1 (IntAct) [PMID 17353931].
HLA-B interacts with DDOST (IntAct) [PMID 17353931]; DDT (IntAct) [PMID 17353931]; DDX21 (IntAct) [PMID 17353931]; DHX9 (IntAct) [PMID 17353931]; DIABLO (IntAct) [PMID 17353931]; DLAT (IntAct) [PMID 17353931]; DNAJA1 (IntAct) [PMID 17353931]; DNAJC16 (BioGRID) [PMID 33961781]; DOP1B (BioGRID) [PMID 33961781]; DPP4 (BioGRID) [PMID 34709727]; DRG1 (IntAct) [PMID 17353931]; DUSP3 (IntAct) [PMID 17353931]; DYNLL1 (IntAct) [PMID 17353931]; DYNLRB1 (IntAct) [PMID 17353931]; ECHS1 (IntAct) [PMID 17353931]; ECPAS (BioGRID) [PMID 33961781]; EDEM1 (BioGRID) [PMID 25132672]; EEF1B2 (IntAct) [PMID 17353931]; EEF1D (IntAct) [PMID 17353931]; EGFR (BioGRID) [PMID 28065597]; EGLN3 (BioGRID) [PMID 26972000]; EIF2S3 (IntAct) [PMID 17353931]; EIF3D (IntAct) [PMID 17353931]; EIF3F (IntAct) [PMID 17353931]; EIF3H (IntAct) [PMID 17353931].
HLA-B interacts with EIF3I (IntAct) [PMID 17353931]; ERAP1 (IntAct/BioGRID) [PMID 26186194, 28514442, 33961781]; ERBB3 (IntAct/BioGRID) [PMID 24189400]; ERP29 (IntAct) [PMID 17353931]; ESD (IntAct) [PMID 17353931]; EXOSC4 (IntAct) [PMID 17353931]; EZH2 (BioGRID) [PMID 36517590]; EZR (IntAct/BioGRID) [PMID 17353931]; FAF2 (BioGRID) [PMID 26389662]; FAM91A1 (IntAct/BioGRID) [PMID 26186194, 28514442, 33961781]; FANCA (BioGRID) [PMID 33961781]; FANCD2 (BioGRID) [PMID 33961781]; FANCI (BioGRID) [PMID 33961781]; FASTKD1 (BioGRID) [PMID 33961781]; FCGRT (BioGRID) [PMID 26186194]; FGFR1 (BioGRID) [PMID 35384245]; FHIP1A (IntAct) [PMID 34882091]; FHL1 (IntAct) [PMID 17353931]; FIRRM (IntAct/BioGRID) [PMID 26186194, 28514442, 33961781]; FKBP3 (IntAct) [PMID 17353931]; FSCN1 (IntAct) [PMID 17353931]; FUS (IntAct) [PMID 17353931]; GABARAP (IntAct) [PMID 20562859]; GANAB (IntAct) [PMID 17353931]; GARS1 (IntAct) [PMID 17353931].
HLA-B interacts with GBF1 (BioGRID) [PMID 33961781]; GCGR (BIND); GCN1 (BioGRID) [PMID 33961781]; GDI1 (IntAct) [PMID 17353931]; GFPT1 (IntAct) [PMID 17353931]; GGCX (BioGRID) [PMID 33961781]; GLRX5 (IntAct) [PMID 17353931]; GLUL (IntAct) [PMID 17353931]; GMPS (IntAct) [PMID 17353931]; GOT1 (IntAct) [PMID 17353931]; GOT2 (IntAct) [PMID 17353931]; GPAT3 (BioGRID) [PMID 33961781]; GPAT4 (BioGRID) [PMID 33961781]; GRPEL1 (IntAct) [PMID 17353931]; GSPT1 (IntAct) [PMID 17353931]; H2AC4 (IntAct) [PMID 30021884]; H2AC8 (IntAct) [PMID 30021884]; HADHA (IntAct) [PMID 17353931]; HBA1 (IntAct) [PMID 17353931]; HBA2 (IntAct) [PMID 17353931]; HCST (HPRD) [PMID 11239445]; HEATR1 (BioGRID) [PMID 26186194, 33961781]; HEATR6 (IntAct/BioGRID) [PMID 26186194, 28514442, 33961781]; HINT1 (IntAct) [PMID 17353931]; HLA-A (IntAct/BioGRID/HPRD) [PMID 10508608, 17353931, 26186194, 28514442].
HLA-B interacts with HLA-C (IntAct/BioGRID) [PMID 17353931, 26186194, 28514442, 33961781]; HLA-DQA1 (BioGRID) [PMID 33961781]; HLA-DQB1 (BioGRID) [PMID 33961781]; HLA-E (IntAct/BioGRID) [PMID 26186194, 28514442, 33961781]; HLA-F (BioGRID) [PMID 33961781]; HLA-G (IntAct/BioGRID) [PMID 28514442, 33961781]; HLA-H (IntAct/BioGRID) [PMID 26186194, 28514442, 33961781]; HNF4A (BIND) [PMID 14988562]; HNRNPM (IntAct) [PMID 17353931]; HPRT1 (IntAct) [PMID 17353931]; HSPA4L (IntAct) [PMID 17353931]; HSPA5 (BioGRID) [PMID 24155957, 33961781]; HSPA8 (BioGRID) [PMID 32687490]; HSPE1 (IntAct) [PMID 17353931]; HTT (IntAct/BioGRID) [PMID 26186194, 28514442]; IARS2 (IntAct) [PMID 17353931]; IGF2BP1 (IntAct) [PMID 17353931]; IGKC (IntAct) [PMID 22020283, 25480565, 25740999]; IL27RA (BioGRID) [PMID 33961781]; INTS1 (BioGRID) [PMID 33961781]; INTS4 (IntAct/BioGRID) [PMID 26186194, 28514442, 33961781]; INTS5 (IntAct/BioGRID) [PMID 26186194, 28514442, 33961781]; INTS8 (BioGRID) [PMID 33961781]; IPO13 (BioGRID) [PMID 26186194, 33961781]; IRAK1 (BioGRID) [PMID 33961781].
HLA-B interacts with ITFG1 (BioGRID) [PMID 33961781]; ITM2B (BioGRID) [PMID 33961781]; KCTD12 (IntAct) [PMID 17353931]; KIF23 (BioGRID) [PMID 31586073]; KIR2DL1 (IntAct) [PMID 28546555]; KIR2DL3 (IntAct) [PMID 19858347]; KIR2DS2 (BioGRID) [PMID 33961781]; KIR2DS4 (IntAct) [PMID 19858347]; KIR3DL1 (IntAct/HPRD) [PMID 8046332, 22020283, 25480565, 25740999, 27649529]; KIR3DL2 (IntAct) [PMID 24018270]; KIR3DL3 (BioGRID) [PMID 33961781]; KIR3DS1 (IntAct/HPRD) [PMID 12134147, 25740999, 27649529]; KLK2 (BioGRID) [PMID 12047747]; KLKB1 (BioGRID) [PMID 10508608, 12047747]; KLRC1 (BioGRID) [PMID 33961781]; KLRC4 (HPRD) [PMID 10426993]; KLRD1 (BioGRID/HPRD) [PMID 8046333, 33961781]; KLRK1 (HPRD) [PMID 10426993, 11239445]; KPNA3 (IntAct) [PMID 17353931]; LAGE3 (IntAct) [PMID 17353931]; LCOR (IntAct) [PMID 35914814]; LILRB1 (IntAct/BioGRID/HPRD) [PMID 12853576, 24018270, 27649529]; LILRB2 (IntAct/BioGRID/HPRD) [PMID 12853576, 24018270, 27649529]; LMNB1 (IntAct) [PMID 17353931]; LPGAT1 (BioGRID) [PMID 33961781].
HLA-B interacts with LRPPRC (IntAct) [PMID 17353931]; LRRC40 (IntAct) [PMID 17353931]; LRRC59 (IntAct) [PMID 17353931]; LTA4H (IntAct) [PMID 17353931]; LTN1 (IntAct/BioGRID) [PMID 26186194, 28514442, 33961781]; MAGEA1 (HPRD) [PMID 10363990]; MAP2K1 (IntAct) [PMID 17353931]; MAPK1 (IntAct) [PMID 17353931]; MAPRE1 (IntAct) [PMID 17353931]; MARS1 (IntAct) [PMID 17353931]; MCM3 (IntAct) [PMID 17353931]; MCM6 (IntAct) [PMID 17353931]; MCM7 (IntAct) [PMID 17353931]; MCTS1 (IntAct) [PMID 17353931]; MDN1 (BioGRID) [PMID 33961781]; MED23 (BioGRID) [PMID 33961781]; MIF (IntAct) [PMID 17353931]; MMS19 (BioGRID) [PMID 22678362]; MON2 (BioGRID) [PMID 33961781]; MR1 (BioGRID) [PMID 33961781]; MROH1 (BioGRID) [PMID 33961781]; MRPL40 (IntAct) [PMID 17353931]; MSN (IntAct/BioGRID) [PMID 17353931]; MT-CO2 (IntAct) [PMID 17353931]; MTHFD1 (IntAct) [PMID 17353931].
HLA-B interacts with MTPN (IntAct) [PMID 17353931]; MUSK (IntAct/BioGRID) [PMID 35384245]; MYL6 (IntAct) [PMID 17353931]; NAA15 (IntAct) [PMID 17353931]; NACA4P (IntAct) [PMID 17353931]; NAP1L1 (IntAct) [PMID 17353931]; NASP (IntAct) [PMID 17353931]; NCAPH2 (IntAct/BioGRID) [PMID 26186194, 28514442, 33961781]; NCEH1 (BioGRID) [PMID 33961781]; NDUFA9 (BioGRID) [PMID 22939629]; NDUFS1 (IntAct) [PMID 17353931]; NEK4 (BioGRID) [PMID 26186194]; NLRP12 (IntAct) [PMID 32226298]; NPEPPS (IntAct) [PMID 17353931]; NPM1 (IntAct) [PMID 17353931]; NTSR1 (BioGRID) [PMID 33961781]; NUDC (IntAct) [PMID 17353931]; NUDT5 (IntAct) [PMID 17353931]; NUP155 (IntAct) [PMID 17353931]; NUP188 (BioGRID) [PMID 33961781]; NUP205 (BioGRID) [PMID 33961781]; NUP43 (IntAct) [PMID 17353931]; NUTF2 (IntAct) [PMID 17353931]; OAT (IntAct) [PMID 17353931]; ODR4 (BioGRID) [PMID 33961781].
HLA-B interacts with OGFOD3 (BioGRID) [PMID 33961781]; PA2G4 (IntAct) [PMID 17353931]; PABPC1 (IntAct) [PMID 17353931]; PAICS (IntAct/BioGRID) [PMID 17353931]; PAK1 (IntAct/BioGRID) [PMID 31980649]; PATE1 (BioGRID) [PMID 33961781]; PCBP1 (IntAct) [PMID 17353931]; PCDH20 (BioGRID) [PMID 33961781]; PCK1 (BioGRID) [PMID 21726808]; PCMT1 (IntAct) [PMID 17353931]; PCNA (IntAct) [PMID 17353931]; PDCD5 (IntAct) [PMID 17353931]; PDCD6IP (IntAct) [PMID 17353931]; PDIA3 (BioGRID/HPRD) [PMID 10508608, 11823531]; PDIA4 (IntAct) [PMID 17353931]; PDK1 (BioGRID) [PMID 26186194, 28514442, 33961781]; PEBP1 (IntAct) [PMID 17353931]; PFAS (IntAct/BioGRID) [PMID 17353931]; PFKL (IntAct) [PMID 17353931]; PFKP (IntAct) [PMID 17353931]; PFN2 (IntAct) [PMID 17353931]; PGAP4 (BioGRID) [PMID 33961781]; PGD (IntAct) [PMID 17353931]; PGRMC1 (IntAct) [PMID 17353931]; PI4KA (IntAct/BioGRID) [PMID 26186194, 28514442, 33961781].
HLA-B interacts with PLGRKT (IntAct) [PMID 29568061]; PLS3 (IntAct/BioGRID) [PMID 17353931]; PMAIP1 (BioGRID) [PMID 32913203]; PNP (IntAct) [PMID 17353931]; PPIA (IntAct) [PMID 26439010]; PPIB (IntAct) [PMID 17353931]; PPIC (BioGRID) [PMID 33961781]; PPP2CB (IntAct) [PMID 17353931]; PREP (IntAct) [PMID 17353931]; PRKDC (BioGRID) [PMID 33961781]; PRKN (BioGRID) [PMID 32929329, 35256949]; PRNP (BioGRID) [PMID 36543142]; PSCA (BioGRID) [PMID 33961781]; PSMA1 (IntAct) [PMID 17353931]; PSMA6 (IntAct) [PMID 17353931]; PSMA7 (IntAct) [PMID 17353931]; PSMB1 (IntAct) [PMID 17353931]; PSMB3 (IntAct) [PMID 17353931]; PSMB4 (IntAct) [PMID 17353931]; PSMB6 (IntAct) [PMID 17353931]; PSMC1 (IntAct) [PMID 17353931]; PSMC6 (IntAct) [PMID 17353931]; PSMD1 (IntAct/BioGRID) [PMID 17353931]; PSMD13 (IntAct) [PMID 17353931]; PSMD2 (IntAct) [PMID 17353931].
HLA-B interacts with PSMD3 (IntAct) [PMID 17353931]; PSMD4 (IntAct) [PMID 17353931]; PSMD6 (IntAct) [PMID 17353931]; PSME3 (IntAct) [PMID 17353931]; PTCH1 (BioGRID) [PMID 33961781]; PTGES3 (IntAct) [PMID 17353931]; PTPRO (BioGRID) [PMID 27432908]; PTRH2 (BioGRID) [PMID 29568061]; RAB14 (IntAct) [PMID 17353931]; RAB1B (IntAct) [PMID 17353931]; RAB21 (IntAct) [PMID 17353931]; RAB29 (BioGRID) [PMID 33961781]; RAB2A (IntAct) [PMID 17353931]; RAB35 (BioGRID) [PMID 33961781]; RAB5C (IntAct) [PMID 17353931]; RAB6A (IntAct) [PMID 17353931]; RAB7A (IntAct) [PMID 17353931]; RAC1 (BioGRID) [PMID 31871319]; RAC2 (BioGRID) [PMID 31871319]; RAC3 (BioGRID) [PMID 31871319]; RANBP1 (IntAct) [PMID 17353931]; RANGAP1 (IntAct) [PMID 17353931]; RARS1 (IntAct) [PMID 17353931]; RBBP4 (IntAct) [PMID 17353931]; RBBP7 (IntAct) [PMID 17353931].
HLA-B interacts with RCC1 (IntAct) [PMID 17353931]; RCC2 (IntAct) [PMID 17353931]; RDX (IntAct) [PMID 17353931]; RHBDD2 (BioGRID) [PMID 33961781]; RHOA (IntAct/BioGRID) [PMID 17353931, 31871319]; RHOB (BioGRID) [PMID 31871319]; RHOC (BioGRID) [PMID 31871319]; RHOD (BioGRID) [PMID 31871319]; RHOF (BioGRID) [PMID 33961781]; RHOG (BioGRID) [PMID 31871319]; RHOJ (BioGRID) [PMID 31871319]; RHOQ (BioGRID) [PMID 31871319]; RHOV (BioGRID) [PMID 31871319]; RIF1 (BioGRID) [PMID 33961781]; RIGI (BioGRID) [PMID 32513696]; RIPK4 (BioGRID) [PMID 26972000]; RND2 (BioGRID) [PMID 31871319]; RNF213 (BioGRID) [PMID 33961781]; RNF4 (BioGRID) [PMID 29180619]; RPA3 (IntAct) [PMID 17353931]; RPL23A (IntAct) [PMID 17353931]; RPL24 (IntAct) [PMID 17353931]; RPL29 (IntAct) [PMID 17353931]; RPL3 (IntAct) [PMID 17353931]; RPL32 (IntAct) [PMID 17353931].
HLA-B interacts with RPL37A (IntAct) [PMID 17353931]; RPL38 (IntAct) [PMID 17353931]; RPN1 (IntAct) [PMID 17353931]; RPS14 (IntAct) [PMID 17353931]; RPS21 (IntAct) [PMID 17353931]; RPS9 (IntAct) [PMID 17353931]; RRM1 (IntAct) [PMID 17353931]; RTCA (IntAct) [PMID 17353931]; RTTN (BioGRID) [PMID 33961781]; RUSF1 (BioGRID) [PMID 33961781]; RUVBL1 (IntAct/BioGRID) [PMID 17353931]; RUVBL2 (IntAct) [PMID 17353931]; S100A11 (IntAct) [PMID 17353931]; SAR1A (IntAct) [PMID 17353931]; SBDS (IntAct) [PMID 17353931]; SDHA (IntAct/BioGRID) [PMID 17353931, 29128334]; SEC11A (IntAct) [PMID 17353931]; SEC13 (IntAct) [PMID 17353931]; SEC23A (IntAct) [PMID 17353931]; SEC63 (IntAct) [PMID 17353931]; SEPTIN2 (IntAct) [PMID 17353931]; SERBP1 (IntAct) [PMID 17353931]; SET (IntAct) [PMID 17353931]; SFXN1 (IntAct) [PMID 17353931]; SGSM3 (IntAct/BioGRID) [PMID 26186194, 28514442, 33961781].
HLA-B interacts with SGTA (IntAct) [PMID 17353931]; SH2D3C (IntAct/BioGRID) [PMID 31980649]; SHMT2 (IntAct) [PMID 17353931]; SIAE (IntAct/BioGRID) [PMID 26186194, 28514442]; SLC16A11 (IntAct) [PMID 28666119]; SLC1A1 (BioGRID) [PMID 33961781]; SLC1A3 (BioGRID) [PMID 33961781]; SLC1A5 (IntAct) [PMID 17353931]; SLC20A1 (BioGRID) [PMID 33961781]; SLC25A1 (IntAct) [PMID 17353931]; SLC25A4 (BioGRID) [PMID 33961781]; SLC27A6 (BioGRID) [PMID 33961781]; SLC35E1 (BioGRID) [PMID 33961781]; SLC38A1 (IntAct) [PMID 25561175]; SLC38A5 (BioGRID) [PMID 33961781]; SLC39A10 (BioGRID) [PMID 33961781]; SLC39A3 (BioGRID) [PMID 26186194, 33961781]; SLC5A6 (BioGRID) [PMID 33961781]; SLIRP (IntAct) [PMID 17353931]; SMC2 (IntAct) [PMID 17353931]; SMC3 (IntAct) [PMID 17353931]; SMPD4 (BioGRID) [PMID 33961781]; SND1 (IntAct) [PMID 17353931]; SNRPA1 (IntAct) [PMID 17353931]; SNRPB2 (IntAct) [PMID 17353931].
HLA-B interacts with SNX3 (IntAct) [PMID 17353931]; SNX5 (BIND) [PMID 15226359]; SOD2 (IntAct) [PMID 17353931]; SPNS1 (BioGRID) [PMID 33961781]; SRC (HPRD) [PMID 6304688]; SRP14 (IntAct) [PMID 17353931]; SRP68 (IntAct) [PMID 17353931]; SRP72 (IntAct) [PMID 17353931]; SSR1 (IntAct) [PMID 17353931]; ST6GAL1 (BioGRID) [PMID 33961781]; STARD3 (BioGRID) [PMID 33961781]; STAT1 (BioGRID) [PMID 21988832]; STMN1 (IntAct) [PMID 17353931]; STRAP (IntAct) [PMID 17353931]; SUPT16H (IntAct) [PMID 17353931]; SYNCRIP (IntAct) [PMID 17353931]; TAFAZZIN (BioGRID) [PMID 33961781]; TAGLN2 (IntAct) [PMID 17353931]; TAP1 (BioGRID/HPRD) [PMID 10508608, 11823531]; TAP2 (BioGRID/HPRD) [PMID 10508608, 33961781]; TAPBP (BioGRID/HPRD) [PMID 10508608, 33961781]; TAPBPL (IntAct) [PMID 26439010]; TARDBP (IntAct) [PMID 17353931]; TARS1 (IntAct/BioGRID) [PMID 17353931]; TBCA (IntAct) [PMID 17353931].
HLA-B interacts with TBCE (IntAct) [PMID 17353931]; TCTN2 (IntAct/BioGRID) [PMID 28514442, 33961781]; TELO2 (BioGRID) [PMID 33961781]; TFB2M (BioGRID) [PMID 33961781]; TFRC (IntAct) [PMID 17353931]; TGOLN2 (BioGRID) [PMID 35696571]; TIMM13 (IntAct) [PMID 17353931]; TKT (IntAct) [PMID 17353931]; TMED2 (IntAct) [PMID 17353931]; TMED6 (BioGRID) [PMID 33961781]; TMEM30A (IntAct/BioGRID) [PMID 28514442, 33961781]; TMEM70 (BioGRID) [PMID 33961781]; TMPRSS11B (IntAct/BioGRID) [PMID 28514442, 33961781]; TNFSF9 (BioGRID) [PMID 33961781]; TOMM22 (BioGRID) [PMID 33961781]; TOMM40 (IntAct) [PMID 17353931]; TPM3 (IntAct) [PMID 17353931]; TPP2 (IntAct) [PMID 17353931]; TPT1 (IntAct) [PMID 17353931]; TRAP1 (IntAct) [PMID 17353931]; TRAV20 (BioGRID) [PMID 33961781]; TRIB3 (BioGRID) [PMID 18276110]; TRIM28 (IntAct/BioGRID) [PMID 17353931]; TRIM31 (BioGRID) [PMID 34650049]; TRIM67 (BioGRID) [PMID 36215168].
HLA-B interacts with TRIP11 (IntAct) [PMID 17353931]; TRMT112 (IntAct) [PMID 17353931]; TSN (IntAct) [PMID 17353931]; TTC27 (BioGRID) [PMID 33961781]; TTC28 (IntAct/BioGRID) [PMID 26186194, 28514442]; TTLL12 (IntAct) [PMID 17353931]; TUBA1A (BioGRID) [PMID 33961781]; TUBA4A (IntAct/BioGRID) [PMID 28514442, 33961781]; TUBB8 (BioGRID) [PMID 33961781]; TUBGCP2 (BioGRID) [PMID 26186194]; TUFM (IntAct) [PMID 17353931]; TXN (IntAct) [PMID 17353931]; TXNDC17 (IntAct) [PMID 17353931]; UBA2 (IntAct) [PMID 17353931]; UBE2D3 (IntAct) [PMID 17353931]; UBE2E1 (BIND); UBE2K (IntAct) [PMID 17353931]; UBE3C (BioGRID) [PMID 33961781]; UFSP2 (BioGRID) [PMID 33961781]; UQCRC2 (IntAct) [PMID 17353931]; USP14 (IntAct) [PMID 17353931]; UXS1 (BioGRID) [PMID 26186194, 33961781]; VAPA (IntAct) [PMID 17353931]; VARS1 (IntAct/BioGRID) [PMID 17353931]; VCP (IntAct/BioGRID) [PMID 17353931].
HLA-B interacts with VDAC1 (IntAct) [PMID 17353931]; VDAC3 (IntAct) [PMID 17353931]; VMA21 (IntAct) [PMID 17353931]; VPS35 (IntAct) [PMID 17353931]; VPS51 (BioGRID) [PMID 33961781]; WASHC5 (BioGRID) [PMID 33961781]; WDFY3 (IntAct/BioGRID) [PMID 26186194, 28514442, 33961781]; WDR11 (BioGRID) [PMID 26186194]; WDR48 (IntAct) [PMID 17353931]; WNT4 (BioGRID) [PMID 33961781]; XPOT (BioGRID) [PMID 33961781]; ZFP36L1 (BIND) [PMID 14555655]; ZNRD2 (IntAct) [PMID 17353931].